ebp50
Homo sapiens, Harmonizome dataset GeneRIF Biological Term Annotations

Set type: biological term
Association: gene-biological term associations from literature-supported statements describing functions of genes
Measurement: association by literature curation

Genes (11):
PDZK1, BCL2, EZR, CDK1, NHERF2, CTNNB1, HNF1A, CDH1, CCNB1, BAX, NHERF1
